Transcription factor: ZNF511 (zinc finger protein 511)
Species: Homo sapiens
Database: ChEA3 tissue library, fibroblast
Content: genes co-expressed with the factor in samples of this tissue

Co-expressed genes (300):
SNRPD2 MIF PRELID1 CYC1 TBCB DNPH1 PSMB1 S100A10 METTL26 MRPS34 PSMA7 EMP3 NDUFS8 MRPS26 NHP2 TMEM147 CLIC1 CAVIN3 SIVA1 NDUFB10 YIF1A YIF1B PFN1 MYDGF MPG
TMEM160 EMC6 WDR18 DPM2 GSTP1 APRT S100A16 NME1 NOP10 NDUFA8 NDUFAB1 DCXR EIF6 OVCA2 SCAND1 C1QBP NUBP2 HSPE1 ISCA2 MRPL34 MTG1 DGCR6L NCBP2AS2 JTB COPE
HSPBP1 SMIM29 OST4 ARPC2 ROMO1 ELOF1 GSTO1 FAM32A MRPL12 RPS15 UQCRQ PYM1 MCAT COX8A NDUFS5 TIMM23 PARK7 NT5C PMF1 MYL6 CARD16 MRPL55 PSMB3 PUSL1 TOMM5
GLRX3 SH3BGRL3 SSNA1 MLST8 JPT1 PPP4C IMP3 PPIA NDUFB7 HSD17B10 GFUS SLC25A1 SLC39A3 PSMD13 STRA13 MRPL54 RAB34 LSM4 TMEM205 RTL8C GNG5 FDX2 TRMT112 PYURF PSMC4
RHOC ATP5MC1 LAMTOR2 NTHL1 TSPO TMSB10 MRPL11 PHLDA2 TIMM10 PRDX1 CHLSN YWHAQ MRPS11 S100A6 PPP1R14A SDF2L1 TRAPPC5 MRPL9 CBR1 RABAC1 DCTN3 NICOL1 SNRPG CHCHD2 DCUN1D5
TXNDC17 ZNHIT2 NDUFB8 MRPL36 PPP1CA IGFBP6 MRPS12 MRPS24 MRPL22 UXT CLPP NXT1 RPS19BP1 WDR83OS NDUFA13 BID POP7 SNRPC EIF5A FAM174C CHMP6 NUDC CNBP SIGMAR1 COMMD7
MRPL28 NANS CD59 DAD1 DTD1 CLNS1A COPS6 EMC4 ELOVL1 EDEM2 GALE RCE1 MRPS15 SHARPIN CIAO2B NAPRT MRPL41 ADISSP FLYWCH2 PRDX5 PSMC3 UBE2J2 EXOSC4 PSMA1 ECHS1
RRAGA UQCRC1 GTF3A TOMM6 LLNLR-285B5.1 HOXB6 LAMTOR1 CNPY2 LSM10 CLTA TSSC4 UBL5 SAMM50 ARL2 ZNRD2 BUD31 LAMTOR5 ATP5ME SLC25A11 SIGIRR SLIRP MRPL37 CD9 PFDN1 SNRNP40
PNKD GUK1 UQCR11 FAU PSMA4 JOSD2 GLRX2 C19orf33 DTYMK TMEM141 ABI3 RAB5IF FTSJ1 ZNF706 NME3 CREB3 ATRAID YDJC NDUFB9 ERI3 SLC25A39 DNTTIP1 ZDHHC16 CYB561D2 POLR2F
SSBP1 PORCN PSMD10 C11orf98 PSMA2 PSMB5 CCDC124 PSMD14 PSMD4 AURKAIP1 MPDU1 STX10 ZNF593 SCCPDH S100A13 POLR2G NME2 ARL6IP4 EMC8 SLC38A5 TPST2 LMAN2 HSBP1 MRPL38 MLF2
NDUFB3 MRPL13 NME4 AC004057.1 SNRNP25 ITPA EXOSC5 AKR7A2 FUCA2 PSMB10 LRRC17 MRPL15 PAM16 SHISA5 FARSA DYNC2I2 WNT16 HINT2 DAP NOC4L ETHE1 NUDT1 ORMDL2 NUDT5 TIMM13
ARPC1A CH17-13I23.3 PEF1 MRPL43 DCTN6 DPY30 CCDC12 CST3 PSMA6 DYRK4 RPS14 UBB SELENOH TXNDC12 POLDIP2 PSENEN IDH3B AIMP2 PPIB ATP5MC3 STOML2 TZMP1 SF3B6 NBDY TNFRSF12A
